Organism: Mus musculus
Source: miEAA, GO Annotations indirect mature

microRNAs (33):
- mmu-miR-804
- mmu-miR-1954
- mmu-miR-590-3p
- mmu-miR-466q
- mmu-miR-340-5p
- mmu-miR-1199-5p
- mmu-miR-298-5p
- mmu-miR-30e-5p
- mmu-miR-362-5p
- mmu-miR-759
- mmu-miR-703
- mmu-miR-466i-3p
- mmu-miR-363-5p
- mmu-miR-24-3p
- mmu-miR-669c-3p
- mmu-miR-665-3p
- mmu-miR-301b-3p
- mmu-miR-876-5p
- mmu-miR-760-5p
- mmu-miR-199a-5p
- mmu-miR-5106
- mmu-miR-1195
- mmu-miR-709
- mmu-miR-149-5p
- mmu-miR-19b-3p
- mmu-miR-10a-5p
- mmu-miR-532-5p
- mmu-miR-467f
- mmu-miR-879-3p
- mmu-miR-3089-5p
- mmu-miR-466f-3p
- mmu-miR-706
- mmu-miR-10b-5p

microRNA set: 3',5'-cyclic-AMP phosphodiesterase activity (GO:0004115)
